Organism: Saccharomyces cerevisiae S288C
Source: Gene Ontology annotations
Aspect: biological process
Evidence codes: IMP mutant phenotype

Genes annotated directly (1):
- SBP1 (Sbp1p): involved in, IMP PMID:16782896

Further genes annotated to more specific terms (1):
- AAT2 (aspartate transaminase AAT2)

GO term: negative regulation of translation in response to stress
Any process that stops, prevents or reduces the rate of translation as a result of a stimulus indicating the organism is under stress.
Identifier: GO:0032055
Synonyms: down regulation of translation in response to stress; down-regulation of translation in response to stress; downregulation of translation in response to stress
Parent terms: is a negative regulation of translation; is a regulation of translation in response to stress
Child terms with annotated genes: regulation of translation in response to oxidative stress (1)
